# DG(22:2(13Z,16Z)/20:4(8Z,11Z,14Z,17Z)/0:0)

Organism: Homo sapiens
Source: Harmonizome dataset HMDB Metabolites of Enzymes
Set type: metabolite
Association: protein-metabolite associations by manual literature curation
Measurement: association by literature curation

Genes (120):
- AGK (acylglycerol kinase)
- AKAP13 (A-kinase anchoring protein 13)
- ARAF (A-Raf proto-oncogene, serine/threonine kinase)
- ARHGAP29 (Rho GTPase activating protein 29)
- ARHGAP45 (Rho GTPase activating protein 45)
- ARHGEF2 (Rho/Rac guanine nucleotide exchange factor 2)
- ARHGEF28 (Rho guanine nucleotide exchange factor 28)
- AWAT1 (acyl-CoA wax alcohol acyltransferase 1)
- AWAT2 (acyl-CoA wax alcohol acyltransferase 2)
- BRAF (B-Raf proto-oncogene, serine/threonine kinase)
- CDC42BPA (CDC42 binding protein kinase alpha)
- CDC42BPB (CDC42 binding protein kinase beta)
- CDC42BPG (CDC42 binding protein kinase gamma)
- CDIPT (CDP-diacylglycerol--inositol 3-phosphatidyltransferase)
- CDS1 (CDP-diacylglycerol synthase 1)
- CDS2 (CDP-diacylglycerol synthase 2)
- CEL (carboxyl ester lipase)
- CHN1 (chimerin 1)
- CHN2 (chimerin 2)
- CHPT1 (choline phosphotransferase 1)
- CIT (citron rho-interacting serine/threonine kinase)
- DAGLA (diacylglycerol lipase alpha)
- DAGLB (diacylglycerol lipase beta)
- DEF8 (differentially expressed in FDCP 8 homolog)
- DGAT1 (diacylglycerol O-acyltransferase 1)
- DGAT2 (diacylglycerol O-acyltransferase 2)
- DGAT2L6 (diacylglycerol O-acyltransferase 2 like 6)
- DGKA (diacylglycerol kinase alpha)
- DGKB (diacylglycerol kinase beta)
- DGKD (diacylglycerol kinase delta)
- DGKE (diacylglycerol kinase epsilon)
- DGKG (diacylglycerol kinase gamma)
- DGKH (diacylglycerol kinase eta)
- DGKI (diacylglycerol kinase iota)
- DGKK (diacylglycerol kinase kappa)
- DGKQ (diacylglycerol kinase theta)
- DGKZ (diacylglycerol kinase zeta)
- GAL3ST1 (galactose-3-O-sulfotransferase 1)
- GMIP (GEM interacting protein)
- KSR1 (kinase suppressor of ras 1)
- KSR2 (kinase suppressor of ras 2)
- LIPC (lipase C, hepatic type)
- LIPE (lipase E, hormone sensitive type)
- LIPF (lipase F, gastric type)
- LIPG (lipase G, endothelial type)
- LPL (lipoprotein lipase)
- MOGAT1 (monoacylglycerol O-acyltransferase 1)
- MOGAT2 (monoacylglycerol O-acyltransferase 2)
- MOGAT3 (monoacylglycerol O-acyltransferase 3)
- MYO9A (myosin IXA)
- MYO9B (myosin IXB)
- PCYT1A (phosphate cytidylyltransferase 1A, choline)
- PDZD8 (PDZ domain containing 8)
- PGS1 (phosphatidylglycerophosphate synthase 1)
- PITPNM1 (phosphatidylinositol transfer protein membrane associated 1)
- PLCB1 (phospholipase C beta 1)
- PLCB2 (phospholipase C beta 2)
- PLCB3 (phospholipase C beta 3)
- PLCB4 (phospholipase C beta 4)
- PLCD1 (phospholipase C delta 1)
- PLCD3 (phospholipase C delta 3)
- PLCD4 (phospholipase C delta 4)
- PLCE1 (phospholipase C epsilon 1)
- PLCG1 (phospholipase C gamma 1)
- PLCG2 (phospholipase C gamma 2)
- PLCH1 (phospholipase C eta 1)
- PLCH2 (phospholipase C eta 2)
- PLCZ1 (phospholipase C zeta 1)
- PLEKHM1 (pleckstrin homology and RUN domain containing M1)
- PLEKHM1P1 (pleckstrin homology and RUN domain containing M1 pseudogene 1)
- PLEKHM3 (pleckstrin homology domain containing M3)
- PLPP1 (phospholipid phosphatase 1)
- PLPP2 (phospholipid phosphatase 2)
- PLPP3 (phospholipid phosphatase 3)
- PNLIP (pancreatic lipase)
- PNLIPRP1 (pancreatic lipase related protein 1)
- PNLIPRP2 (pancreatic lipase related protein 2 (gene/pseudogene))
- PNLIPRP3 (pancreatic lipase related protein 3)
- PNPLA2 (patatin like domain 2, triacylglycerol lipase)
- PNPLA3 (patatin like domain 3, 1-acylglycerol-3-phosphate O-acyltransferase)
- PNPLA4 (patatin like domain 4, phospholipase and triacylglycerol lipase)
- PRKCA (protein kinase C alpha)
- PRKCB (protein kinase C beta)
- PRKCD (protein kinase C delta)
- PRKCE (protein kinase C epsilon)
- PRKCG (protein kinase C gamma)
- PRKCH (protein kinase C eta)
- PRKCI (protein kinase C iota)
- PRKCQ (protein kinase C theta)
- PRKCZ (protein kinase C zeta)
- PRKD1 (protein kinase D1)
- PRKD2 (protein kinase D2)
- PRKD3 (protein kinase D3)
- RACGAP1 (Rac GTPase activating protein 1)
- RAF1 (Raf-1 proto-oncogene, serine/threonine kinase)
- RAPGEF2 (Rap guanine nucleotide exchange factor 2)
- RASGRP1 (RAS guanyl releasing protein 1)
- RASGRP2 (RAS guanyl releasing protein 2)
- RASGRP3 (RAS guanyl releasing protein 3)
- RASGRP4 (RAS guanyl releasing protein 4)
- RASSF1 (Ras association domain family member 1)
- RASSF5 (Ras association domain family member 5)
- ROCK1 (Rho associated coiled-coil containing protein kinase 1)
- ROCK2 (Rho associated coiled-coil containing protein kinase 2)
- SGMS1 (sphingomyelin synthase 1)
- SGMS2 (sphingomyelin synthase 2)
- SNTG1 (syntrophin gamma 1)
- STAC (SH3 and cysteine rich domain)
- STAC2 (SH3 and cysteine rich domain 2)
- STAC3 (SH3 and cysteine rich domain 3)
- TNS2 (tensin 2)
- TRPC3 (transient receptor potential cation channel subfamily C member 3)
- TRPC6 (transient receptor potential cation channel subfamily C member 6)
- TRPC7 (transient receptor potential cation channel subfamily C member 7)
- UNC13A (unc-13 homolog A)
- UNC13B (unc-13 homolog B)
- UNC13C (unc-13 homolog C)
- VAV1 (vav guanine nucleotide exchange factor 1)
- VAV2 (vav guanine nucleotide exchange factor 2)
- VAV3 (vav guanine nucleotide exchange factor 3)

Link: http://www.hmdb.ca/metabolites/HMDB07664
